HAUS8 (Homo sapiens): relations recorded in curated interaction databases

HAUS8 interacts with AHI1 (IntAct/BioGRID) [PMID 26638075]; AMZ1 (BioGRID) [PMID 33961781]; ANKRD13A (BioGRID) [PMID 33961781]; APEX1 (BioGRID) [PMID 28986522]; APP (BioGRID) [PMID 21832049]; ASB4 (BioGRID) [PMID 33961781]; ATP5PD (IntAct/BioGRID) [PMID 24981860]; B2M (IntAct) [PMID 28169297]; BNIP1 (IntAct/BioGRID) [PMID 28514442, 33961781]; BORCS6 (BioGRID) [PMID 34079125]; C1orf216 (IntAct/BioGRID) [PMID 32296183]; C9orf78 (BioGRID) [PMID 35241646]; CASP6 (IntAct) [PMID 32814053]; CC2D2A (IntAct/BioGRID) [PMID 26638075]; CCDC14 (BioGRID) [PMID 24613305]; CCHCR1 (IntAct/BioGRID) [PMID 32296183]; CCNF (BioGRID) [PMID 36114006]; CDC16 (IntAct/BioGRID) [PMID 28514442, 33961781]; CENPJ (IntAct/BioGRID) [PMID 26638075]; CEP104 (IntAct/BioGRID) [PMID 26638075]; CEP120 (IntAct/BioGRID) [PMID 26638075]; CEP128 (IntAct/BioGRID) [PMID 26638075]; CEP135 (IntAct/BioGRID) [PMID 26638075, 34079125]; CEP152 (IntAct/BioGRID) [PMID 26638075]; CEP162 (IntAct/BioGRID) [PMID 26638075].
HAUS8 interacts with CEP170 (IntAct/BioGRID) [PMID 26638075]; CEP290 (IntAct/BioGRID) [PMID 26638075]; CEP43 (IntAct/BioGRID) [PMID 26638075]; CEP44 (IntAct/BioGRID) [PMID 26638075]; CEP63 (IntAct/BioGRID) [PMID 26638075]; CEP89 (IntAct/BioGRID) [PMID 26638075]; CEP97 (IntAct/BioGRID) [PMID 26638075]; CFAP184 (BioGRID) [PMID 33961781]; CFTR (IntAct) [PMID 26618866, 36012204]; CHCHD2 (IntAct/BioGRID) [PMID 24981860]; CLEC16A (BioGRID) [PMID 36538041]; CNTRL (IntAct/BioGRID) [PMID 26638075]; CUL3 (BioGRID) [PMID 35563538]; DCTN1 (IntAct/BioGRID) [PMID 26638075, 34079125]; DCTN2 (BioGRID) [PMID 34079125]; DEUP1 (IntAct/BioGRID) [PMID 32296183]; DNM3 (IntAct/BioGRID) [PMID 26186194, 28514442, 33961781]; DUSP16 (BioGRID) [PMID 33961781]; DYRK1A (BioGRID) [PMID 30979931]; EIF6 (BioGRID) [PMID 34079125]; EML3 (BioGRID) [PMID 30723163]; EXOC4 (IntAct/BioGRID) [PMID 24981860]; EZH2 (BioGRID) [PMID 27634302]; FAM43A (BioGRID) [PMID 33961781]; FAS (BioGRID) [PMID 34917906].
HAUS8 interacts with FBF1 (IntAct/BioGRID) [PMID 26638075]; FGFR3 (IntAct) [PMID 32814053]; GAN (BioGRID) [PMID 33961781]; GGA1 (BioGRID) [PMID 33961781]; GRIN2C (IntAct) [PMID 32814053]; H2BC26 (IntAct/BioGRID) [PMID 24981860]; HAUS1 (IntAct/DIP/BioGRID) [PMID 19369198, 20360068, 24981860, 25173975]; HAUS2 (IntAct/DIP/BioGRID) [PMID 19369198, 20360068, 24981860, 25173975, 26496610]; HAUS3 (IntAct/DIP/BioGRID) [PMID 19369198, 24981860, 25173975]; HAUS4 (IntAct/DIP/BioGRID) [PMID 19369198, 20360068, 24981860, 25173975]; HAUS5 (IntAct/DIP/BioGRID) [PMID 19369198, 24981860, 25173975, 33961781]; HAUS6 (IntAct/DIP/BioGRID) [PMID 19369198, 20360068, 24981860, 25173975]; HAUS7 (IntAct/DIP/BioGRID) [PMID 19369198, 24981860, 25173975, 26186194, 28514442, 33961781]; HNRNPH3 (BioGRID) [PMID 35831314]; HRAS (IntAct) [PMID 32814053]; HSCB (IntAct/BioGRID) [PMID 28380382]; HSPB1 (IntAct/BioGRID) [PMID 25277244]; HYLS1 (IntAct/BioGRID) [PMID 28514442, 33961781]; KCNE3 (BioGRID) [PMID 33961781]; KIAA0753 (IntAct/BioGRID) [PMID 26638075]; KRT18 (BioGRID) [PMID 34079125]; KRT19 (BioGRID) [PMID 34079125]; KRT8 (BioGRID) [PMID 34079125]; LAMP2 (IntAct) [PMID 32814053]; LCA5 (IntAct/BioGRID) [PMID 26638075].
HAUS8 interacts with MAGEA9 (BioGRID) [PMID 33961781]; MAGEA9B (BioGRID) [PMID 33961781]; MAPRE3 (BioGRID) [PMID 34079125]; MED4 (IntAct/BioGRID) [PMID 25281560]; MIB1 (BioGRID) [PMID 31462741]; MKS1 (IntAct/BioGRID) [PMID 26638075]; MLF1 (IntAct/BioGRID) [PMID 26186194, 28514442, 33961781]; MTMR12 (IntAct/BioGRID) [PMID 28514442, 33961781]; NDC80 (BioGRID) [PMID 34079125]; NEDD1 (BioGRID) [PMID 21690413]; NEDD9 (IntAct) [PMID 20360068]; NIN (IntAct/BioGRID) [PMID 26638075, 28718761]; NINL (BioGRID) [PMID 28718761]; NME7 (IntAct/BioGRID) [PMID 32296183]; NPAS1 (BioGRID) [PMID 33961781]; NRDE2 (IntAct/BioGRID) [PMID 32296183]; NTAQ1 (IntAct/BioGRID) [PMID 32296183]; NUDCD2 (BioGRID) [PMID 32665550]; NUP54 (IntAct/BioGRID) [PMID 32296183]; ODF2 (IntAct/BioGRID) [PMID 26638075]; OFD1 (IntAct/BioGRID) [PMID 26638075]; OGT (BioGRID) [PMID 32994395]; OLFM2 (IntAct/BioGRID) [PMID 28514442, 33961781]; PCM1 (IntAct/BioGRID) [PMID 24981860, 26638075, 34079125]; POC5 (IntAct/BioGRID) [PMID 26638075].
HAUS8 interacts with POLR2C (BioGRID) [PMID 34079125]; PRELID2 (BioGRID) [PMID 33961781]; RAN (IntAct) [PMID 32814053]; RANBP10 (IntAct/BioGRID) [PMID 27173435]; RBM7 (DIP) [PMID 19369198]; RET (BioGRID) [PMID 24981860, 26638075, 34079125]; RNF10 (BioGRID) [PMID 33961781]; RPGRIP1 (IntAct/BioGRID) [PMID 26638075]; RPGRIP1L (IntAct/BioGRID) [PMID 26638075]; S100A2 (BioGRID) [PMID 33961781]; S100P (BioGRID) [PMID 33961781]; SASS6 (IntAct/BioGRID) [PMID 26638075]; SFN (IntAct/BioGRID) [PMID 36931259]; SOHLH1 (BioGRID) [PMID 33961781]; SPICE1 (IntAct/BioGRID) [PMID 24981860, 26638075]; SS18L2 (BioGRID) [PMID 33961781]; SSX2IP (IntAct/BioGRID) [PMID 26638075]; STAU1 (BioGRID) [PMID 36232890]; SYCE3 (BioGRID) [PMID 33961781]; SYNE3 (BioGRID) [PMID 34079125]; TMOD1 (BioGRID) [PMID 34079125]; TPTE2 (BioGRID) [PMID 33961781]; TRIM36 (BioGRID) [PMID 34079125]; TXN2 (IntAct/BioGRID) [PMID 32296183]; USHBP1 (IntAct/BioGRID) [PMID 32296183].
HAUS8 interacts with VCL (BioGRID) [PMID 34079125]; VPS28 (IntAct/BioGRID) [PMID 26186194, 28514442, 33961781]; VPS33A (BioGRID) [PMID 29778605]; WHAMMP3 (BioGRID) [PMID 33961781]; XPO1 (BioGRID) [PMID 26673895]; YBX3 (DIP) [PMID 19369198]; YWHAG (IntAct/BioGRID) [PMID 36931259]; YWHAH (IntAct/BioGRID) [PMID 36931259]; ZG16B (IntAct/BioGRID) [PMID 32296183]; ZRANB1 (BioGRID) [PMID 35944360].
HAUS8 is in a complex with HAUS1 (IntAct/CORUM) [PMID 14681455, 19427217, 30044976]; HAUS2 (IntAct/CORUM) [PMID 14681455, 19427217, 30044976]; HAUS3 (IntAct/CORUM) [PMID 14681455, 19427217, 30044976]; HAUS4 (IntAct) [PMID 14681455, 19427217, 30044976]; HAUS5 (IntAct/CORUM) [PMID 14681455, 19427217, 30044976]; HAUS6 (IntAct/CORUM) [PMID 14681455, 19427217, 30044976]; HAUS7 (IntAct/CORUM) [PMID 14681455, 19427217, 30044976].